Organism: Homo sapiens
Source: ChEA3 tissue library, lung
Content: genes co-expressed with the factor in samples of this tissue

Co-expressed genes (300):
CGN ENSA SLC39A1 LRP5 KRT78 ZNF687 PLXNB2 BAZ1A SOWAHB MFSD6L BMF CDC42BPG CTTN MBIP EPN3 ILF2 HES1 CERS2 BP-2171C21.6 PI4KB PSMB4 ALK SGPP2 VPS72 TJP3
CDC50B PAK6 TARS2 TTC9 ILDR1 SEMA3F SNX6 SETDB1 PSMD4 CUEDC1 PCDH20 PAX9 PRKD1 TNRC18 MRPL9 SRP54 SPINT1 PIP5K1A GOLPH3L TUFT1 JTB CYP1A1 SCNN1A HECTD1 RAB40C
ARHGEF16 SDC1 TRAF4 DENND4B S100A14 S100A16 B3GNT3 PPFIA1 HOOK1 PCDHB17P BCR SACK1H TDRKH BSPRY BP-2171C21.5 S100A13 TMPRSS13 ARHGAP5 PRORP OAT MMP15 BRMS1L SPRR2F PGLYRP4 SNX27
PSMA6 AKAP1 EDC3 FUT3 HS6ST2 BCL9 BPIFA2 INTS3 NRARP RIPK4 RP11-496I2.7 GDF15 KLF5 NHSL3 POGZ NKX2-1 GRHL2 ELF3 SOX21 PCDHB3 CYB561 MUC20P1 LRRC45 EPS8L2 CANT1
SPRED2 LFNG FAM177A1 IVL HMGB3 NCOR2 MIDN LRRIQ4 BPIFB2 ST14 PRSS22 ZSWIM5 GNAT1 TBC1D3 BUB1B-PAK6 RAB19 LTBP3 MARK2 PLEKHA7 RBBP8NL RALGAPA1 EEF1A2 CELSR1 RP11-757F18.3 CTNNA1
SAPCD2 MUC2 CDH24 PAQR4 RPRD2 INTS1 RAI1 MUC4 CDS1 BAIAP2L1 LYSMD1 SOX2 EAPP MYO5B OVOL2 RPRM PCDHA12 ZBTB42 HOXC10 KDF1 RBM47 CRTC2 CCND1 SEMA4B CMTM8
TELO2 ATP2C2 TJP2 TET3 ARHGEF19 MCIDAS CHST1 IRF2BPL ZBTB7C NANOGP7 ARNT ABCA12 AP1M2 AC018641.7 CLDN7 RCC2 PCP4L1 CBY2 SHANK2 SPTBN2 ABHD17C PICK1 ZNF750 WDR90 CDX2
PATZ1 PKP3 ARHGAP39 CNKSR1 MROH6 PRMT2IP NECTIN4 CNNM4 GATAD2B APH1A EVPL NTHL1 LRP10 NOP9 CAPN1 STARD10 EZR ANKRD65 CAMSAP3 ALCAM B4GALNT3 RNF44 RP11-565P22.6 AC012501.3 PCNX3
NKX1-2 RAB25 SLC38A10 CACNA1H PTPRH TTLL12 RDH10 INAVA JPT2 YTHDF1 AGRN JUP MAL2 KISS1R KCNS3 LRP11 BICDL2 ST6GALNAC1 MYO5C ECI1 GALNT12 NR2F6 MST1R TNFAIP2 ESRP1
GLB1L2 GOLM1 SF3B4 SPINT2 FBRSL1 CTBP2 RHBDL1 PPL CDC42SE1 TLE3 TMEM45B MCL1 EYA2 FOXG1 SCRIB ESRRA ARID1A GALNT3 NUP210 UBALD2 LARGE2 EFNA2 PPP1R26 PCDHA11 EPS8L1
HID1 FOXK2 CDCA7L ATP7B PRSS42P SLC22A23 SHB FNBP1L CCNO TGFA CEP170B LAMA5 HNRNPA0 DLG3 CEACAM5 ZBTB7B DYNLL2 CDC50A FOXP4 SLC16A9 ADGRL1 TRAF7 SHISA8 LSR ZMIZ2
RPS27 TMEM94 PACSIN2 ESRP2 CLDN4 RHOV DGCR2 LMTK3 NPW TCF20 VEZF1 MYO6 SLC44A4 TRIM2 GSE1 RFX5 CLDN12 SMARCA4 TP73 DIAPH1 ATP1B1 ZNF664 PGLYRP3 EPB41L4B SIPA1L3

Transcription factor: FOXA1 (forkhead box A1)
